hypercholesterolemia pathway
Rattus norvegicus, Rat Genome Database Pathway Ontology annotations

A condition resulting from alterations in the various aspects of cholesterol metabolism or transport along with environmental or other diseases related aspects and manifesting in high levels of circulating cholesterol.

Identifier: PW:0001933
Synonyms: hypercholesterolemia disease pathway
Parent terms: is a lipid metabolism disease pathway
Evidence codes: ISO sequence orthology

Genes annotated directly: ISO from SMPDB (22):
- Acat2 (acetyl-CoA acetyltransferase 2)
- Cyp51 (cytochrome P450, family 51)
- Dhcr24 (24-dehydrocholesterol reductase)
- Ebp (EBP, cholestenol delta-isomerase)
- Fdft1 (farnesyl diphosphate farnesyl transferase 1)
- Fdps (farnesyl diphosphate synthase)
- Ggps1 (geranylgeranyl diphosphate synthase 1)
- Hmgcr (3-hydroxy-3-methylglutaryl-CoA reductase)
- Hmgcs1 (3-hydroxy-3-methylglutaryl-CoA synthase 1)
- Hsd17b7 (hydroxysteroid (17-beta) dehydrogenase 7)
- Idi1 (isopentenyl-diphosphate delta isomerase 1)
- Lipa (lipase A, lysosomal acid type)
- Lss (lanosterol synthase)
- Msmo1 (methylsterol monooxygenase 1)
- Mvd (mevalonate diphosphate decarboxylase)
- Mvk (mevalonate kinase)
- Nsdhl (NAD(P) dependent 3-beta-hydroxysteroid dehydrogenase NSDHL)
- Pmvk (phosphomevalonate kinase)
- Sc5d (sterol-C5-desaturase)
- Soat1 (sterol O-acyltransferase 1)
- Sqle (squalene epoxidase)
- Tm7sf2 (transmembrane 7 superfamily member 2)
